adenylate cyclase activity
Xenopus tropicalis, Gene Ontology annotations

Catalysis of the reaction: ATP = 3',5'-cyclic AMP + diphosphate.

Identifier: GO:0004016
Synonyms: adenylyl cyclase activity
Parent terms: is a cyclase activity; is a phosphorus-oxygen lyase activity
Aspect: molecular function
Evidence codes: IBA biological aspect of ancestor; IEA electronic annotation

Genes annotated directly: enables, IEA; IBA (8):
adcy1 adcy4 adcy5 adcy6 adcy7 adcy8 adcy9 dnajc27
